Organism: Caenorhabditis elegans
Source: Gene Ontology annotations
Aspect: cellular component
Evidence codes: IBA biological aspect of ancestor; IEA electronic annotation; IPI physical interaction; ISS sequence or structural similarity; NAS non-traceable author statement

Genes annotated directly (7):
- saeg-1 (Suppressor of activated egl-4 protein 1): part of, NAS PMID:21573134; IBA
- hda-1: part of, IPI with lin-35 PMID:9875852; IPI with lin-53 PMID:9875852
- saeg-2 (Suppressor of activated egl-4 protein 2): part of, NAS PMID:21573134
- hda-2: part of, NAS PMID:21573134; ISS PMID:9531533
- hda-4: part of, IBA; ISS PMID:12054517
- chd-3 (Chromodomain-helicase-DNA-binding protein 3 homolog): part of, ISS PMID:10704416
- hda-3: part of, IEA; ISS PMID:9531533

Genes annotated directly: part of, IBA (9):
- Y105C5A.1 (ELM2 domain-containing protein)
- spr-1 (REST corepressor spr-1)
- hda-10
- hda-6
- F28F8.7 (ELM2 domain-containing protein)
- rcor-1 (REST corepressor rcor-1)
- hda-5
- mbd-2 (Methyl-CpG binding protein 2/3 C-terminal domain-containing protein)
- hda-11

Further genes annotated to more specific terms (16):
lin-40, rba-1, ekl-4, sin-3, arp-6, ssl-1, lin-53, zhit-1, let-418, dcp-66, vps-72, ruvb-2, egl-27, rad-54.L2, athp-1, ruvb-1

GO term: histone deacetylase complex
A protein complex that possesses histone deacetylase activity.
Identifier: GO:0000118
Synonyms: HDAC complex
Parent terms: is a nuclear protein-containing complex; is a catalytic complex; part of nucleoplasm
Child terms with annotated genes: Swr1 complex (7); NuRD complex (11); Sin3-type complex (2)
